Organism: Mus musculus
Source: Mouse Genome Informatics, Mammalian Phenotype annotations of single-gene genotypes

Genes whose perturbation gives this phenotype (1):
- Efnb2 (ephrin B2): Efnb2<tm1Henk>/Efnb2<tm1Henk> PMID:17158005

Phenotype: decreased endolymph production
reduced synthesis of the fluid that is normally contained within the membranous labyrinth of the inner ear
Identifier: MP:0004887
Synonyms: decreased endolympha production; decreased Scarpa fluid production; decreased Scarpa liquor production
Parent terms: is a abnormal endolymph physiology
